# Tonsil-L2-CXCR6+ RM CD8 T

Organism: Homo sapiens
Source: Enrichr library Azimuth 2023
Set type: marker genes of a cell type
Resource: https://azimuth.hubmapconsortium.org/

Genes (9):
- CD160 (CD160 molecule)
- CD244 (CD244 molecule)
- FASLG (Fas ligand)
- FCRL6 (Fc receptor like 6)
- LGR6 (leucine rich repeat containing G protein-coupled receptor 6)
- LINC01871 (long independently transcribed non-coding RNA 1871)
- PYHIN1 (pyrin and HIN domain family member 1)
- SLAMF7 (SLAM family member 7)
- XCL2 (X-C motif chemokine ligand 2)
